Organism: Homo sapiens
Source: miEAA, NPInter mature

microRNAs (12):
- hsa-miR-21-3p
- hsa-miR-320b
- hsa-miR-320c
- hsa-miR-320d
- hsa-miR-326
- hsa-miR-329-3p
- hsa-miR-330-3p
- hsa-miR-362-5p
- hsa-miR-425-5p
- hsa-miR-4429
- hsa-miR-495-3p
- hsa-miR-5688

microRNA set: NONHSAG042704
